Gene list: HOXD11
Species: Homo sapiens
Database: Harmonizome dataset JASPAR Predicted Human Transcription Factor Targets 2025
Description: homeobox D11. This gene belongs to the homeobox family of genes. The homeobox genes encode a highly conserved family of transcription factors that play an important role in morphogenesis in all multicellular organisms. Mammals possess four similar homeobox gene clusters, HOXA, HOXB, HOXC and HOXD, located on different chromosomes, consisting of 9 to 11 genes arranged in tandem. This gene is one of several homeobox HOXD genes located in a cluster on chromosome 2. Deletions that remove the entire HOXD gene cluster or the 5' end of this cluster have been associated with severe limb and genital abnormalities. The product of the mouse Hoxd11 gene plays a role in forelimb morphogenesis. [provided by RefSeq, Jul 2008] (NCBI Entrez Gene Database, 3237)
Link: https://ncbi.nlm.nih.gov/gene/3237
Set type: transcription factor
Association: target gene-transcription factor associations predicted using known transcription factor binding site motifs
Measurement: association by computational motif search

Genes (944):
H4C15, H3C7, H2BC4, ISY1-RAB43, PMEL, OR4F17, FDCSP, AGO3, SPDYE8, ITFG1, PIGK, COBLL1, LINC02762, OR52A5, CRIPTO3, SLC38A1, CEP44, ZNF268, GNE, NUDT13, COL28A1, ZBTB10, MED20, FAM135A, MPP4,
PYROXD1, ZNF17, FAM110B, OR10G4, TNFSF13B, ABCA8, DDI2, SYNJ2BP, SYNJ2BP-COX16, GPR65, SMIM23, CLEC2A, KLHL15, DRC8, VEGFD, RRAD, SLCO1C1, CLDN12, CLDN10, OR56B2, RPN2, NFYC, OR2M7, NEK7, CDC37L1,
EXO5, FBXO8, NUBP2, GNAT3, GDNF, POU2AF2, NOX3, FNDC7, CRB1, SLCO1B1, GUCA1C, COMMD3, BAAT, RNF138, DEFB113, PIK3C2G, PCDHA10, EIF1AY, TPD52L1, DSPP, NECAP1, TUT1, PPIAL4G, PPIAL4H, RGS21,
LXN, EPRS1, OIP5, H2AC11, PWWP3B, CHORDC1, TAF2, MARCHF7, BYSL, PCP4L1, HAS2, C4BPA, CD200R1, IL1A, OR8I2, LRRN3, OVCH2, POLR3B, TYW1B, GLIPR1, TRIM64, MICU3, BUB1, DNM3, SRGAP1,
OR4M2B, CEP162, THEMIS, IL18, IMPG1, TMEM207, TRDN, FGF12, NOBOX, RAB33B, DYNAP, ARAF, DTHD1, NR2F1, ZCCHC13, CLCA2, H2AC4, BUB1B-PAK6, SHOC2, APOL3, TMX3, SLC13A1, CCDC102B, DHRSX, ZBED1,
ZC3H11B, CD163L1, TCTA, SLC10A4, UBA5, DUT, TVP23B, OR4C16, CCR5, MYH13, ZNF705A, ADAM20, PCDHB4, ADAM21, TCEAL6, SP8, GIN1, PPIP5K2, BRMS1L, SPRR2F, RAB3D, DUSP28, LMNTD1, PPP4R4, ZNF397,
GJA9, RAB6D, GABRA1, MROH9, COX16, DNAJC24, DCDC1, IFNA6, TGM3, PCED1B, PCDHGA6, ELMO2, YKT6, OR5D14, TMPRSS11A, SNRPN, RAP1B, KLHL14, PCNX1, PDPK1, KRTAP6-1, KRCC1, AOX1, ATP6V0D2, OR5K1,
NDUFS4, HOXD11, RBM27, IFNA7, FTHL17, CTSO, REEP3, ACSM3, IL2RA, TRAK2, PCDHA1, HOXA3, RBMX, RERGL, ARRDC3, ZSWIM4, ZNF98, KDM5D, CCDC60, ANKRD37, GCNT2, STATH, CFAP299, GLYATL3, BRIP1,
IL36A, LHX8, CDC73, ZNF664, SELE, OR1Q1, PIGT, P2RY13, OR2J3, OMD, AREG, NLGN4Y, CHGB, ARHGEF33, IRAK1BP1, COMMD3-BMI1, NOL6, ZNF417, TRPC5OS, ZNF532, RB1CC1, PTPRC, PIBF1, SLC1A4, CDKAL1,
PSMA7, HMCES, IFNA14, ACKR4, CDH19, ZNF662, GREM1, DDX3Y, FKTN, DMTF1, CORO7-PAM16, MRAS, SLU7, PPIAL4E, GCNT1, RUNX2, OR6C76, MYH15, TASL, VAPB, SPDYA, COPS2, CENPS-CORT, MMP12, MYH2,
ANKUB1, SMIM21, RPL22L1, OR5B3, SCPPPQ1, F13B, NPIPB4, NPIPB3, ERCC6L2, OR5D18, OR52D1, HAO2, CYP4A22, DEFB128, KCNF1, GALNT5, KCNJ8, CFH, MBD3L4, BMP10, SLC46A3, SELENOP, SLC38A3, SCGB1C2, GSPT2,
OR10A6, ERBB2, CEPT1, FBN2, PINK1, IVL, ZDHHC23, CLEC1B, DCAF11, ODAM, PACRGL, GNPAT, FSAF1, RBM41, DHRS9, KBTBD4, NAALAD2, DTD2, SPDL1, NKAPL, ATF6, SDHAF4, IQCF5, LRRC8C, GPR32,
CFAP74, NOX4, INSYN2B, CDH15, ADAMTS6, DEGS1, FOS, ANO6, KICS2, SLC25A36, TAF7L, SCN9A, SELENOS, UBE2U, CFAP276, BNIP2, KATNBL1, DLST, H2AC6, SRY, UBE2E3, CDRT4, TMEM230, NFKBIZ, NPIPB12,
TMEM165, PMP2, TLR7, KLHL6, TPO, RELL2, HDAC3, POFUT3, AP2B1, IL15, NXPE1, NAE1, ATOH1, OR6Y1, BIRC3, COG8, WDR5B, ZNF541, ANO5, STOML3, TOGARAM2, HOXB5, ECPAS, PLPP6, OR5K4,
ZFP30, SMR3B, AMTN, ADGRE5, SPINK7, ZNF227, CCDC81, ANGPTL3, PTPRA, ZNF621, OR6C1, ASCL4, SNX11, PROSER1, AURKB, HTR2B, ZFYVE16, IFNA2, TMEM212, PJA1, DEFB110, SETD9, LDHAL6A, RIMBP2, SRCAP,
TBX3, MAP3K4, IFNA16, CPLX2, BPIFB4, PTPRU, KRT26, KAT14, PDE8B, TARP, TMEM205, ZNF83, GTF2H4, OR2T12, FMC1-LUC7L2, SPACA3, SGCG, TFB1M, TBPL1, CHMP7, ABCB5, DUSP14, SNX27, HYPK, ARMC1,
MAGED1, FOXD4L1, OTX1, OR1A2, EIF3D, PACRG, SLITRK2, YY1, ZSCAN32, OR8A1, SH3GLB1, AFF1, CD163, SACK1G, CCDC80, SLAMF6, EBF2, GTSF1, ARHGEF10, CCDC172, KRTAP19-4, GATAD2B, OR12D3, TMOD1, SDR42E2,
PCDHA7, MSANTD3, PCDHGB4, ADAMDEC1, CFAP47, IFNA21, BIRC6, ERCC1, GASK1B, SENP6, SLC25A2, ITGB1BP2, BCHE, KLF9, TMSB15C, CNIH4, AIM2, COL19A1, OR4B1, CALHM4, DPH3, ZIM3, ATF4, ZNF460, RRH,
SNAPIN, ZNF649, IFNA10, PCDHB16, SEMG2, TMEM123, HOXB6, NANOGNB, RPL31, KLHL28, CALM1, ANKRD12, LIAS, RPL9, SLC16A4, ARHGDIB, KRTAP27-1, YES1, SLC28A2, ARMC8, CTNNA3, SLC2A3, IPO4, CDH12, RASGRP3,
S100A9, OR10A7, STRADB, DAOA, FCAR, URGCP-MRPS24, RABGGTB, KRTAP9-1, RXFP1, MTMR2, ECM2, H2BC5, PRDM1, LYRM9, ZFPM1, SHQ1, GABRG2, SPDYE11, SPDYE12, SBSPON, RNASE3, RNASE2, IBSP, DDIT4L, PLAC9,
ZMYND11, GYPE, RALY, NEIL2, STAMBPL1, ZNF224, SSBP3, RBM7, BTN3A3, TRIM67, ANXA5, OCRL, PRRC2B, LCE1C, NIP7, ZPBP, LAPTM4A, VN1R2, ADAM15, NUP35, GALNT17, DUSP18, CENPI, EFCAB13, TSPY10,
MUS81, EVX1, VCF1, ZBTB33, MLLT10, OXT, KLF7, NDUFV2, ABCG1, OR10G7, CLCA1, KDM3A, TSPYL4, KRT36, CLCN3, ZNF765, GIPC2, FUBP1, SLC38A9, RBM15, SEPTIN4, SLF1, IRF1, MAGEB16, H3C13,
ANGPT1, DYNLRB2, MRPL30, SOS1, SPDYE17, PCDHA4, AGR3, CPLX4, RIOK1, EYS, MFN2, TFG, PIK3CA, ESPL1, OR5H1, RAB40AL, LACTB, CHP2, KCTD3, H3-4, PDE6G, ACBD5, RPP30, ARRDC4, TMT1A,
ASB17, RETNLB, OR2A7, MTMR1, RPL39, PODXL, HEPACAM2, OR14J1, PRR27, CIC, GALNT15, CHRFAM7A, PDCD2, UBE2D3, IARS2, GPBP1L1, NR2F2, MEFV, DDX59, ZNF225, LRRTM3, TNRC6B, FMO4, OR52P1, CDC20,
NIF3L1, ARHGEF19, LPAR4, RPL26L1, OCM2, CCDC7, BRS3, RDM1, LCOR, SYAP1, BPIFB1, PPP4R3C, PCDHA9, UTS2R, TMPRSS11E, SNRPG, GLIS3, PCDHA6, OR1R1, RPS26, TLR8, MSR1, TTC12, ASH2L, CRISP3,
THEM4, ZNF3, KLRC2, MTUS2, LRPPRC, OR2AK2, ATAT1, OR4L1, VCX, GABRB3, SEPTIN14, PKN2, AASDHPPT, MRO, HSFY2, OR6C68, TRIM6-TRIM34, GSTA5, PCDHB7, KRT32, PTPRZ1, NHLRC2, DCLRE1A, G6PC2, PPP1R2,
SLC26A4, DDX5, CXCL10, GOLM2, CNTNAP3B, CNTNAP3, ANKRD22, TYRP1, SERPINA6, DNAJC17, CTAGE15, CEACAM21, COL3A1, ABITRAM, KDELR2, RPL3L, PCDHA3, ACLY, ODAD4, ANKRD34C, ABCE1, LDLRAD3, CHD7, FOXD4L4, FOXD4L3,
ADAMTS12, EIF5AL1, SPMIP7, PTTG1, OMG, EIF5, ERGIC3, ERBIN, OR8H2, P2RY14, MED11, ROBO2, IFT74, NFKB1, CDH26, IL17D, DNAJC12, SULT1C3, LSM4, CARD6, CDH18, GPR34, CEMIP2, RDH8, SERPINB4,
SPATA17, ATP1A4, CREBRF, RTN4, FIBIN, DYNC1I2, KANSL1, WASF3, FOXR1, PLB1, SAMD7, SPZ1, COQ8A, OR8B2, RHCE, ARL6, HINT1, YIPF4, MGST1, TEX50, LRRC3B, MBD3L2, ABHD10, SERPINF1, PGAP1,
GPAM, MPHOSPH8, GPKOW, SULT1C4, POPDC2, ETDC, SPATA16, DNAJB7, PRORP, RPS8, BSCL2, GPC5, CNPY3, H2AC7, FSHB, PLA2G4A, HERC3, PIGA, CDC6, RFX3, MINDY2, TTC21B, RAD51AP2, ULBP2, EPC1,
PDHX, GIMD1, PARPBP, NUP37, DSG4, OR4A16, RAD50, APBB1IP, GPR15, LRP12, OR12D1, DEFB4B, CAPNS2, ARSG, MMP10, LANCL1, PM20D1, CYP4Z1, RNLS, LOC100996750, KRTAP4-9, BMP15, MGAT5, SPDYE13, PLXNA4,
OR5D16, KRT40, MIPEP, SLC25A48, LMO4, USP8, EIF4E2, TIGD1, CLDN8, MBTPS2, OR52J3, GAGE12B, TOX4, S1PR1, ZNF875, HSFY1, SLC35G6, SLC5A4, PDPR, GPR141, PCDHA13, GJD4, UTP25, KAT6B, DMXL1,
TRIM51, SULT6B1, ATP11C, RASAL2, OR1M1, FAM47B, ERC1, RAD52, OTOGL, CHCHD1, MUL1, LHFPL1, FCRL5, DNAJB13, OLFML3, MYH1, MAPRE2, FAM240A, RNASE6, PPP1R13L, SLC25A31, KLHDC1, DGAT2, DNAI7, ETFRF1,
RXFP2, CDH6, LAMA4, MAP10, CPAMD8, WIF1, PCDHAC1, TTR, DLGAP3, DMAP1, STPG2, MEF2C, FYRD1, HPGDS, CEBPA, ZDHHC5, AOC3, WRNIP1, SELENOF, OR2K2, COL5A2, AMY1B, STAC, ACTL8, CASC3,
IL26, CASQ2, METTL16, OR8B8, ZNF41, DDX3X, OR5AC2, NABP1, IRGM, ACSL5, RASL12, RNF212B, INSL5, FGF7, ADCYAP1, FBXL15, OR4D9, PPIAL4D, TARS2, DMRT3, CHAC2, IQCE, IFIT1B, GRIA4, SCUBE3,
DDX19A, LUM, PPARGC1A, CYGB, VSTM1, ESCO2, LY6S-AS1, OR5L1, UBOX5, GPHB5, ZNF479, TMPRSS15, FEM1C, GPR85, CHST7, NDRG1, CHCHD3, CD1E, RAB23, ZNF24, KRTAP20-2, IL17F, TBCC, DUS4L, MOV10L1,
SLC17A6, CENPO, NTPCR, CYP39A1, XRN1, OR10AG1, SLC15A5, HTR1F, SPRY3, TPH2, USP53, CENPN, ZNF552, CADM2, GALNT3, ZFHX4, AP4S1, RNF10, ZNF445, ATP2A2, OR4D6, IZUMO1R, SPAG1, CLEC2D, CNBD1,
LRRC70, TFEC, PPP1R26, OR5AR1, UBN2, EDAR, H3-5, CSNK2B, GOSR2, CCN6, ZNG1E, PRIMPOL, IL18R1, IL33R, OPN1MW3, CYLC1, HHLA1, COIL, SPATA18
